# NISOLDIPINE

Organism: Homo sapiens
Source: Enrichr library DGIdb Drug Targets 2024
Set type: protein targets of a drug or compound
Resource: https://dgidb.org/

Genes (14):
AR, CACNA1A, CACNA1C, CACNA1D, CACNA1F, CACNA1S, CYP1A2, CYP2C19, CYP2D6, CYP3A4, EHMT2, GMNN, NFE2L2, VDR
